# increased mammary gland tumor incidence

Organism: Mus musculus (genes given as human orthologs)
Source: Harmonizome dataset MPO Gene-Phenotype Associations
Set type: phenotype
Association: gene-phenotype associations from phenotyping studies of knockout mice
Measurement: association by various assays depending on phenotype

greater than the expected number of neoplasms in the mammary gland, usually in the form of a distinct mass, in a specific population in a given time period (Mammalian Phenotype Ontology, MP_0010299)

Genes (35):
- MEN1 (menin 1)
- TCF7 (transcription factor 7)
- ACTB (actin beta)
- HRAS (HRas proto-oncogene, GTPase)
- MET (MET proto-oncogene, receptor tyrosine kinase)
- FBXO4 (F-box protein 4)
- CAV1 (caveolin 1)
- SIRT2 (sirtuin 2)
- APC (APC regulator of Wnt signaling pathway)
- MDM2 (MDM2 proto-oncogene)
- PRDX1 (peroxiredoxin 1)
- HELQ (helicase, POLQ like)
- PINX1 (PIN2 (TERF1) interacting telomerase inhibitor 1)
- PTEN (phosphatase and tensin homolog)
- BRCA2 (BRCA2 DNA repair associated)
- BRCA1 (BRCA1 DNA repair associated)
- TRIM62 (tripartite motif containing 62)
- ETV6 (ETS variant transcription factor 6)
- NF2 (NF2, moesin-ezrin-radixin like (MERLIN) tumor suppressor)
- DKC1 (dyskerin pseudouridine synthase 1)
- NBN (nibrin)
- TOM1L2 (target of myb1 like 2 membrane trafficking protein)
- BECN1 (beclin 1)
- MSH2 (mutS homolog 2)
- TP53 (tumor protein p53)
- RNF8 (ring finger protein 8)
- CDKN2C (cyclin dependent kinase inhibitor 2C)
- S100A4 (S100 calcium binding protein A4)
- MCM4 (minichromosome maintenance complex component 4)
- GPX7 (glutathione peroxidase 7)
- FZR1 (fizzy and cell division cycle 20 related 1)
- RINT1 (RAD50 interactor 1)
- STK3 (serine/threonine kinase 3)
- HPRT1 (hypoxanthine phosphoribosyltransferase 1)
- LZTS1 (leucine zipper tumor suppressor 1)

Link: http://www.informatics.jax.org/searches/Phat.cgi?id=MP:0010299
